Compound: CAY10734
Species: Homo sapiens
Database: Probes & Drugs

Targets (4):
- S1PR1 (sphingosine-1-phosphate receptor 1): agonist; biochemical pActivity 9.22; cellular pActivity 9.22
- S1PR3 (sphingosine-1-phosphate receptor 3): agonist; biochemical pActivity 4.9; cellular pActivity 4.92
- S1PR4 (sphingosine-1-phosphate receptor 4): agonist; biochemical pActivity 7.15; cellular pActivity 7.16
- S1PR5 (sphingosine-1-phosphate receptor 5): agonist; biochemical pActivity 9.0; cellular pActivity 9.0
